intellectual disability
Danio rerio, Alliance of Genome Resources disease annotations

A specific developmental disorder that involves significant limitations both in mental functioning and in adaptive behavior such as communicating, taking care of him or herself, and social skills.

Identifier: DOID:1059
Synonyms: idiocy; intellectual deficiency; INTELLECTUAL DEVELOPMENTAL DISORDER; Intellectual Development Disorder; intellectual development disorders; Intellectual Disabilities
Parent terms: is a specific developmental disorder; is a Neurobehavioral Manifestations; is a Neurodevelopmental Disorders
Child terms with annotated genes: muscular dystrophy-dystroglycanopathy type B1 (8); Birk-Barel syndrome (1); AGAT deficiency (1); deafness-dystonia-optic neuronopathy syndrome (3); Kahrizi syndrome (1); temtamy preaxial brachydactyly syndrome (1); syndromic intellectual disability (141); non-syndromic intellectual disability (44); spastic ataxia (12); cerebellar ataxia, impaired intellectual development, and dysequilibrium syndrome (11); nonprogressive cerebellar ataxia with mental retardation (2); Baraitser-Winter syndrome (8); Warburg micro syndrome (5); Van Maldergem syndrome (3); MASA syndrome (8); Simpson-Golabi-Behmel syndrome type 1 (1); Ohdo syndrome (2); autosomal dominant intellectual developmental disorder (206); autosomal recessive intellectual developmental disorder (140); hypoparathyroidism-retardation-dysmorphism syndrome (2); microcephaly with or without chorioretinopathy, lymphedema, or mental retardation (1); chromosome 15q11.2 deletion syndrome (3); chromosome 15q13.3 microdeletion syndrome (5); chromosome 15q24 deletion syndrome (2); chromosome 3q29 microdeletion syndrome (14); SATB2-associated syndrome (3); Feingold syndrome (1); EAST syndrome (5); Mowat-Wilson syndrome (2); Pitt-Hopkins syndrome (8); Ritscher-Schinzel syndrome 2 (1); dicarboxylic aminoaciduria (1); cerebral cavernous malformation 2 (1); cerebral cavernous malformation 3 (2); Brunner syndrome (1); cleft lip-palate-ectodermal dysplasia syndrome (2); developmental and epileptic encephalopathy 9 (1); hypotonia-cystinuria syndrome (1); ZTTK syndrome (1); congenital disorder of deglycosylation 2 (1); CASGID syndrome (2); proximal renal tubular acidosis-ocular anomaly syndrome (2); Seckel syndrome 4 (1); autosomal recessive cutis laxa type III (3); brachycephaly, trichomegaly, and developmental delay (1); Yoon-Bellen neurodevelopmental syndrome (1); Parkinson's disease 25 (1); Schinzel-Giedion syndrome (1); chromosome 16p11.2 deletion syndrome, 593-kb (36); intellectual disability and myopathy syndrome (1); Guillouet-Gordon syndrome (1); autosomal recessive spinocerebellar ataxia 12 (1); multiple congenital anomalies-hypotonia-seizures syndrome 3 (1); Marinesco-Sjogren syndrome (1); mandibulofacial dysostosis, Guion-Almeida type (1); congenital muscular dystrophy with cataracts and intellectual disability (2); megalencephalic leukoencephalopathy with subcortical cysts 2B (2); spondyloepimetaphyseal dysplasia, Genevieve-type (2); Kleefstra syndrome (6); alopecia-mental retardation syndrome (2)
Further genes annotated only to more specific terms: 853
Evidence codes: IEA electronic annotation; TAS traceable author statement

Associated genes (264):
- bcl11ba: implicated via orthology, IEA based on BCL11B (Hsa)
- fbxl3b: implicated via orthology, IEA based on FBXL3 (Hsa)
- itsn2b: implicated via orthology, IEA based on Dap160 (Dme)
- cdk4: implicated via orthology, IEA based on CAK1 (Sce)
- kras: implicated via orthology, IEA based on KRAS (Hsa)
- arxa: implicated via orthology, IEA based on ARX (Hsa)
- lgi3: implicated via orthology, IEA based on LGI3 (Hsa)
- dmd: implicated via orthology, IEA based on DMD (Hsa)
- zbtb20: implicated via orthology, IEA based on ZBTB20 (Hsa)
- sptbn1 (spectrin, beta, non-erythrocytic 1): implicated via orthology, IEA based on SPTBN1 (Hsa)
- znf280d: implicated via orthology, IEA based on row (Dme)
- ndst2b: implicated via orthology, IEA based on sfl (Dme)
- fgfr1a (fibroblast growth factor receptor 1a): implicated via orthology, IEA based on FGFR1 (Hsa)
- zic1: implicated via orthology, IEA based on ZIC1 (Hsa)
- kat6b: implicated via orthology, IEA based on KAT6B (Hsa)
- thoc6: implicated via orthology, IEA based on THOC6 (Hsa)
- capn1: implicated via orthology, IEA based on CalpA (Dme)
- rbfox2: implicated via orthology, IEA based on Rbfox1 (Dme)
- cc2d1a: implicated via orthology, IEA based on CC2D1A (Hsa)
- smad4a: implicated via orthology, IEA based on SMAD4 (Hsa)
- larp7: implicated via orthology, IEA based on LARP7 (Hsa)
- ndst1b (N-deacetylase/N-sulfotransferase (heparan glucosaminyl) 1b): implicated via orthology, IEA based on sfl (Dme)
- grin2ab: implicated via orthology, IEA based on GRIN2A (Hsa)
- hnrpkl: implicated via orthology, IEA based on HNRNPK (Hsa)
- ccnk: implicated via orthology, IEA based on CCNK (Hsa)
- gpm6ab: implicated via orthology, IEA based on M6 (Dme)
- sox6: implicated via orthology, IEA based on SOX6 (Hsa)
- prss12: implicated via orthology, IEA based on PRSS12 (Hsa)
- ywhabb (tyrosine 3-monooxygenase/tryptophan 5-monooxygenase activation protein, beta polypeptide b): implicated via orthology, IEA based on 14-3-3ζ (Dme)
- itsn1: implicated via orthology, IEA based on Dap160 (Dme)
- capn1a: implicated via orthology, IEA based on CalpA (Dme)
- drd4b (dopamine receptor D4b): implicated via orthology, IEA based on DRD4 (Hsa)
- slc16a2: implicated via orthology, IEA based on SLC16A2 (Hsa)
- arxb: implicated via orthology, IEA based on ARX (Hsa)
- gdi1: implicated via orthology, IEA based on GDI1 (Hsa)
- mef2d: implicated via orthology, IEA based on mef-2 (Cel)
- plp1b: implicated via orthology, IEA based on M6 (Dme)
- pdzd8: implicated via orthology, IEA based on PDZD8 (Hsa)
- nkap: implicated via orthology, IEA based on NKAP (Hsa)
- ank2a: implicated via orthology, IEA based on Ank2 (Dme)
- slc6a8: implicated via orthology, IEA based on SLC6A8 (Hsa)
- znf407: implicated via orthology, IEA based on ZNF407 (Hsa)
- jarid2b: implicated via orthology, IEA based on JARID2 (Hsa)
- satb1b: implicated via orthology, IEA based on SATB1 (Hsa)
- itga4 (integrin subunit alpha 4): implicated via orthology, IEA based on if (Dme)
- csnk2a1 (casein kinase 2, alpha 1 polypeptide): implicated via orthology, IEA based on CSNK2A1 (Hsa)
- gpm6aa: implicated via orthology, IEA based on M6 (Dme)
- rspry1: implicated via orthology, IEA based on RSPRY1 (Hsa)
- itsn2a: implicated via orthology, IEA based on Dap160 (Dme)
- psmc3: implicated via orthology, IEA based on PSMC3 (Hsa)
- rtel1: implicated via orthology, IEA based on RTEL1 (Hsa)
- atp6v0cb: implicated via orthology, IEA based on VMA3 (Sce)
- svbp (small vasohibin binding protein): implicated via orthology, IEA based on SVBP (Hsa)
- scaper: implicated via orthology, IEA based on SCAPER (Hsa)
- plp1a: implicated via orthology, IEA based on M6 (Dme)
- acta1a: implicated via orthology, IEA based on ACT1 (Sce)
- cog6: implicated via orthology, IEA based on COG6 (Hsa)
- satb1a: implicated via orthology, IEA based on SATB1 (Hsa)
- ywhah: implicated via orthology, IEA based on 14-3-3ζ (Dme)
- taok1b: implicated via orthology, IEA based on TAOK1 (Hsa)
- bcl11bb: implicated via orthology, IEA based on BCL11B (Hsa)
- slc35a3b: implicated via orthology, IEA based on SLC35A3 (Hsa)
- mcm3ap: implicated via orthology, IEA based on MCM3AP (Hsa)
- ywhaqb (tyrosine 3-monooxygenase/tryptophan 5-monooxygenase activation protein, theta polypeptide b): implicated via orthology, IEA based on 14-3-3ζ (Dme)
- slc2a1b: implicated via orthology, IEA based on SLC2A1 (Hsa)
- cc2d2a: implicated via orthology, IEA based on CC2D2A (Hsa)
- dyrk1b (dual specificity tyrosine phosphorylation regulated kinase 1B): implicated via orthology, IEA based on mbk-1 (Cel)
- kdm5ba: implicated via orthology, IEA based on Kdm5 (Dme)
- taf6: implicated via orthology, IEA based on TAF6 (Hsa)
- smc3: implicated via orthology, IEA based on SMC3 (Hsa)
- fgf13a: implicated via orthology, IEA based on Fgf13 (Mmu)
- gon4la: implicated, TAS (nn2112) PMID:41935090
- slc2a1a: implicated via orthology, IEA based on SLC2A1 (Hsa)
- tsc1b: implicated via orthology, IEA based on TSC1 (Hsa)
- ddx61: implicated via orthology, IEA based on DDX6 (Hsa)
- irx5b: implicated via orthology, IEA based on IRX5 (Hsa)
- jarid2a: implicated via orthology, IEA based on JARID2 (Hsa)
- kdm5bb: implicated via orthology, IEA based on Kdm5 (Dme)
- asxl1: implicated via orthology, IEA based on ASXL1 (Hsa)
- srpx2: implicated via orthology, IEA based on SRPX2 (Hsa)
- prmt7: implicated via orthology, IEA based on PRMT7 (Hsa)
- itga2b: implicated via orthology, IEA based on if (Dme)
- acsl4b: implicated via orthology, IEA based on ACSL4 (Hsa)
- aifm1: implicated via orthology, IEA based on AIFM1 (Hsa)
- ube3a: implicated via orthology, IEA based on UBE3A (Hsa), Ube3a (Dme)
- dyrk1aa: implicated via orthology, IEA based on DYRK1A (Hsa), mbk-1 (Cel)
- inpp5e: implicated via orthology, IEA based on INPP5E (Hsa)
- itga8: implicated via orthology, IEA based on if (Dme)
- rbbp8: implicated via orthology, IEA based on RBBP8 (Hsa)
- ndst1a: implicated via orthology, IEA based on sfl (Dme)
- zgc:110425: implicated via orthology, IEA based on H1-4 (Hsa)
- agtr2: implicated via orthology, IEA based on AGTR2 (Hsa)
- ppm1db: implicated via orthology, IEA based on PPM1D (Hsa)
- fibpa: implicated via orthology, IEA based on FIBP (Hsa)
- atic: implicated via orthology, IEA based on ATIC (Hsa)
- ywhag1: implicated via orthology, IEA based on 14-3-3ζ (Dme)
- elp2 (elongator acetyltransferase complex subunit 2): implicated via orthology, IEA based on Elp2 (Mmu)
- kansl1b: implicated via orthology, IEA based on nsl1 (Dme)
- slc35a3a: implicated via orthology, IEA based on SLC35A3 (Hsa)
- ndst2a: implicated via orthology, IEA based on sfl (Dme)
- setd1ba: implicated via orthology, IEA based on SETD1B (Hsa)
- med25: implicated via orthology, IEA based on MED25 (Hsa)
- il1rapl1b: implicated via orthology, IEA based on IL1RAPL1 (Hsa)
- acta2 (actin alpha 2, smooth muscle): implicated via orthology, IEA based on ACT1 (Sce)
- kat8: implicated via orthology, IEA based on KAT8 (Hsa)
- gpia: implicated via orthology, IEA based on GPI (Hsa)
- fgfr1b (fibroblast growth factor receptor 1b): implicated via orthology, IEA based on FGFR1 (Hsa)
- cnot3a: implicated via orthology, IEA based on CNOT3 (Hsa)
- elovl4b: implicated via orthology, IEA based on ELOVL4 (Hsa)
- cnot2: implicated via orthology, IEA based on CNOT2 (Hsa)
- dlg3 (discs large MAGUK scaffold protein 3): implicated via orthology, IEA based on DLG3 (Hsa)
- ywhag2: implicated via orthology, IEA based on 14-3-3ζ (Dme)
- itgav: implicated via orthology, IEA based on if (Dme)
- qrich1: implicated via orthology, IEA based on QRICH1 (Hsa)
- irs2a: implicated via orthology, IEA based on chico (Dme)
- gpm6ba: implicated via orthology, IEA based on M6 (Dme)
- ywhabl: implicated via orthology, IEA based on 14-3-3ζ (Dme)
- kidins220a: implicated via orthology, IEA based on KIDINS220 (Hsa)
- si:ch73-335l21.1: implicated via orthology, IEA based on chico (Dme)
- arhgef6: implicated via orthology, IEA based on ARHGEF6 (Hsa)
- psmb1: implicated, TAS PMID:32129449
- csnk2b: implicated via orthology, IEA based on CSNK2B (Hsa)
- itga5: implicated via orthology, IEA based on if (Dme)
- mef2aa: implicated via orthology, IEA based on mef-2 (Cel)
- eed: implicated via orthology, IEA based on EED (Hsa)
- grin2aa: implicated via orthology, IEA based on GRIN2A (Hsa)
- smad4b: implicated via orthology, IEA based on SMAD4 (Hsa)
- rbfox1: implicated via orthology, IEA based on Rbfox1 (Dme)
- bod1l1: implicated via orthology, IEA based on BOD1 (Dme)
- ywhaba (tyrosine 3-monooxygenase/tryptophan 5-monooxygenase activation protein, beta polypeptide a): implicated via orthology, IEA based on 14-3-3ζ (Dme)
- mef2ab: implicated via orthology, IEA based on mef-2 (Cel)
- meis2a: implicated via orthology, IEA based on MEIS2 (Hsa)
- gatad2b: implicated via orthology, IEA based on simj (Dme)
- fibpb: implicated via orthology, IEA based on FIBP (Hsa)
- capn8: implicated via orthology, IEA based on CalpA (Dme)
- tcp1: implicated via orthology, IEA based on TCP1 (Hsa)
- dyrk1ab: implicated via orthology, IEA based on DYRK1A (Hsa), mbk-1 (Cel)
- spen: implicated via orthology, IEA based on SPEN (Hsa)
- ralab: implicated via orthology, IEA based on RALA (Hsa)
- rbfox3b: implicated via orthology, IEA based on Rbfox1 (Dme)
- eif4a3: implicated via orthology, IEA based on EIF4A3 (Hsa)
- setd2: implicated via orthology, IEA based on SETD2 (Hsa)
- sobpb: implicated via orthology, IEA based on SOBP (Hsa)
- kcnk4a: implicated via orthology, IEA based on KCNK4 (Hsa)
- hivep2a: implicated via orthology, IEA based on Hivep2 (Mmu)
- capn9: implicated via orthology, IEA based on CalpA (Dme)
- acsl4a: implicated via orthology, IEA based on ACSL4 (Hsa)
- kmt2a: implicated via orthology, IEA based on KMT2A (Hsa)
- capza1b: implicated via orthology, IEA based on Capza2 (Mmu)
- meis2b: implicated via orthology, IEA based on MEIS2 (Hsa)
- cdk13: implicated via orthology, IEA based on CDK13 (Hsa)
- atrx: implicated via orthology, IEA based on ATRX (Hsa), xnp-1 (Cel)
- nr4a2b: implicated via orthology, IEA based on NR4A2 (Hsa)
- kcnh1a: implicated via orthology, IEA based on KCNH1 (Hsa)
- nudt2: implicated via orthology, IEA based on NUDT2 (Hsa)
- iars1: implicated via orthology, IEA based on IARS1 (Hsa)
- ccdc174: implicated via orthology, IEA based on CCDC174 (Hsa)
- cpe: implicated via orthology, IEA based on CPE (Hsa)
- cnot3b: implicated via orthology, IEA based on CNOT3 (Hsa)
- ppm1da (protein phosphatase, Mg2+/Mn2+ dependent, 1Da): implicated via orthology, IEA based on PPM1D (Hsa)
- actc1b: implicated via orthology, IEA based on ACT1 (Sce)
- rbfox3a: implicated via orthology, IEA based on Rbfox1 (Dme)
- mef2b (myocyte enhancer factor 2b): implicated via orthology, IEA based on mef-2 (Cel)
- naa15a: implicated via orthology, IEA based on NAT1 (Sce)
- rorab (RAR-related orphan receptor A, paralog b): implicated via orthology, IEA based on RORA (Hsa)
- bcl11aa: implicated via orthology, IEA based on BCL11A (Hsa)
- acte1: implicated via orthology, IEA based on ACT1 (Sce)
- drd4a: implicated via orthology, IEA based on DRD4 (Hsa)
- cul4b: implicated via orthology, IEA based on Cul4b (Mmu)
- lrrc8c: implicated via orthology, IEA based on LRRC8C (Hsa)
- pak1: implicated via orthology, IEA based on PAK1 (Hsa)
- drd4-rs: implicated via orthology, IEA based on DRD4 (Hsa)
- chkb: implicated via orthology, IEA based on CHKB (Hsa)
- pah: implicated via orthology, IEA based on PAH (Hsa)
- si:ch211-284e13.4: implicated via orthology, IEA based on chico (Dme)
- prdm13: implicated via orthology, IEA based on PRDM13 (Hsa)
- impa1: implicated via orthology, IEA based on IMPA1 (Hsa)
- znf148 (zinc finger protein 148): implicated via orthology, IEA based on ZNF148 (Hsa)
- wdr62: implicated via orthology, IEA based on WDR62 (Hsa)
- cdkl5: implicated via orthology, IEA based on CDKL5 (Hsa)
- ank3b: implicated via orthology, IEA based on Ank2 (Dme)
- fgf13b: implicated via orthology, IEA based on Fgf13 (Mmu)
- roraa: implicated via orthology, IEA based on RORA (Hsa)
- mef2ca: implicated via orthology, IEA based on mef-2 (Cel)
- dcps: implicated via orthology, IEA based on DCPS (Hsa)
- gpm6bb: implicated via orthology, IEA based on M6 (Dme)
- slc45a1: implicated via orthology, IEA based on SLC45A1 (Hsa)
- actb1: implicated via orthology, IEA based on ACT1 (Sce)
- actl6b: implicated via orthology, IEA based on ACTL6B (Hsa)
- fgfr2: implicated via orthology, IEA based on FGFR2 (Hsa)
- capn3a: implicated via orthology, IEA based on CalpA (Dme)
- trmt10a: implicated via orthology, IEA based on TRM10 (Sce)
- deaf1: implicated via orthology, IEA based on DEAF1 (Hsa)
- rpgrip1l: implicated via orthology, IEA based on RPGRIP1L (Hsa)
- rps6ka3a: implicated via orthology, IEA based on RPS6KA3 (Hsa)
- mef2cb: implicated via orthology, IEA based on mef-2 (Cel)
- kcnj6 (potassium inwardly rectifying channel subfamily J member 6): implicated via orthology, IEA based on KCNJ6 (Hsa)
- atp6v0ca: implicated via orthology, IEA based on VMA3 (Sce)
- arid1b (AT-rich interaction domain 1B): implicated via orthology, IEA based on ARID1B (Hsa), Arid1b (Mmu)
- zc3h14 (zinc finger CCCH-type containing 14): implicated via orthology, IEA based on Nab2 (Dme)
- sars1 (seryl-tRNA synthetase 1): implicated via orthology, IEA based on SARS1 (Hsa)
- phip: implicated via orthology, IEA based on PHIP (Hsa)
- acta1b: implicated via orthology, IEA based on ACT1 (Sce)
- mecp2 (methyl CpG binding protein 2): implicated via orthology, IEA based on MECP2 (Hsa)
- sobpa: implicated via orthology, IEA based on SOBP (Hsa)
- kidins220b: implicated via orthology, IEA based on KIDINS220 (Hsa)
- hnrnpk: implicated via orthology, IEA based on HNRNPK (Hsa)
- kansl1a: implicated via orthology, IEA based on nsl1 (Dme)
- ralaa: implicated via orthology, IEA based on RALA (Hsa)
- nr4a2a: implicated via orthology, IEA based on NR4A2 (Hsa)
- zgc:86598: implicated via orthology, IEA based on CSNK2A1 (Hsa)
- ubr7: implicated via orthology, IEA based on UBR7 (Hsa)
- bcl11ab: implicated via orthology, IEA based on BCL11A (Hsa)
- pqbp1: implicated via orthology, IEA based on PQBP1 (Hsa)
- ric1: implicated via orthology, IEA based on RIC1 (Hsa)
- irx5a: implicated via orthology, IEA based on IRX5 (Hsa)
- mtor: implicated via orthology, IEA based on MTOR (Hsa)
- taok1a: implicated via orthology, IEA based on TAOK1 (Hsa)
- ophn1: implicated via orthology, IEA based on OPHN1 (Hsa)
- hpn: implicated via orthology, IEA based on HPN (Hsa)
- siah1: implicated via orthology, IEA based on SIAH1 (Hsa)
- capza1a: implicated via orthology, IEA based on Capza2 (Mmu)
- nsd2: implicated via orthology, IEA based on NSD2 (Hsa)
- actc2: implicated via orthology, IEA based on ACT1 (Sce)
- tfe3a: implicated via orthology, IEA based on TFE3 (Hsa)
- capn2a: implicated via orthology, IEA based on CalpA (Dme)
- pigf: implicated via orthology, IEA based on PIGF (Hsa)
- hivep2b: implicated via orthology, IEA based on Hivep2 (Mmu)
- tmem94: implicated via orthology, IEA based on TMEM94 (Hsa)
- tfe3b: implicated via orthology, IEA based on TFE3 (Hsa)
- med12 (mediator complex subunit 12): implicated via orthology, IEA based on MED12 (Hsa)
- casr: implicated via orthology, IEA based on CASR (Hsa)
- abca2: implicated via orthology, IEA based on ABCA2 (Hsa)
- ddx6: implicated via orthology, IEA based on DDX6 (Hsa)
- rbfox1l: implicated via orthology, IEA based on Rbfox1 (Dme)
- pus7: implicated via orthology, IEA based on PUS7 (Sce)
- afg2a: implicated via orthology, IEA based on AFG2A (Hsa)
- atf7ip: implicated via orthology, IEA based on wde (Dme)
- capn2b: implicated via orthology, IEA based on CalpA (Dme)
- actb2: implicated via orthology, IEA based on ACT1 (Sce)
- setd1bb (SET domain containing 1B, histone lysine methyltransferase b): implicated via orthology, IEA based on SETD1B (Hsa)
- otud6b: implicated via orthology, IEA based on OTUD6B (Hsa)
- ywhaqa (tyrosine 3-monooxygenase/tryptophan 5-monooxygenase activation protein, theta polypeptide a): implicated via orthology, IEA based on 14-3-3ζ (Dme)
- bod1: implicated via orthology, IEA based on BOD1 (Dme)
- elovl4a: implicated via orthology, IEA based on ELOVL4 (Hsa)
- rbl1: implicated via orthology, IEA based on lin-35 (Cel)
- cdc42: implicated via orthology, IEA based on CDC42 (Hsa)
- capn2l: implicated via orthology, IEA based on CalpA (Dme)
- nono: implicated via orthology, IEA based on NONO (Hsa)
- kdm5a: implicated via orthology, IEA based on Kdm5 (Dme)
- il1rapl1a: implicated via orthology, IEA based on IL1RAPL1 (Hsa)
- dock3: implicated via orthology, IEA based on DOCK3 (Hsa)
- fbxl3a: implicated via orthology, IEA based on FBXL3 (Hsa)
- gpib: implicated via orthology, IEA based on GPI (Hsa)
- tsc1a: implicated via orthology, IEA based on TSC1 (Hsa)
- eri1: implicated via orthology, IEA based on ERI1 (Hsa)
- kdm3b: implicated via orthology, IEA based on KDM3B (Hsa)
- ubr4 (ubiquitin protein ligase E3 component n-recognin 4): implicated via orthology, IEA based on poe (Dme)
- huwe1: implicated via orthology, IEA based on HUWE1 (Hsa)
- capn1b: implicated via orthology, IEA based on CalpA (Dme)
- cdk8: implicated via orthology, IEA based on CDK8 (Hsa)
- kcnh1b (potassium voltage-gated channel subfamily H member 1b): implicated via orthology, IEA based on KCNH1 (Hsa)
- brpf1: implicated via orthology, IEA based on BRPF1 (Hsa)
- rps6ka3b: implicated via orthology, IEA based on RPS6KA3 (Hsa)
